microRNA set: TFPI
Species: Homo sapiens
Database: miEAA, miRTarBase mature

microRNAs (59):
- hsa-miR-4283
- hsa-miR-6512-3p
- hsa-miR-542-3p
- hsa-miR-335-5p
- hsa-miR-4492
- hsa-miR-143-3p
- hsa-miR-6851-5p
- hsa-miR-4421
- hsa-miR-3649
- hsa-miR-6088
- hsa-miR-4498
- hsa-miR-4443
- hsa-miR-16-5p
- hsa-miR-762
- hsa-miR-4770
- hsa-miR-4481
- hsa-miR-1233-3p
- hsa-miR-132-3p
- hsa-miR-1262
- hsa-miR-655-5p
- hsa-miR-10b-5p
- hsa-miR-6086
- hsa-miR-4648
- hsa-miR-6736-5p
- hsa-miR-6776-5p
- hsa-miR-4797-5p
- hsa-miR-5001-5p
- hsa-miR-4430
- hsa-miR-27a-3p
- hsa-miR-185-3p
- hsa-miR-6515-5p
- hsa-miR-7-5p
- hsa-miR-5699-3p
- hsa-miR-6742-3p
- hsa-miR-92a-3p
- hsa-miR-766-3p
- hsa-miR-3652
- hsa-miR-6720-5p
- hsa-miR-10a-5p
- hsa-miR-661
- hsa-miR-4725-5p
- hsa-miR-98-5p
- hsa-miR-6077
- hsa-miR-4701-3p
- hsa-miR-653-5p
- hsa-miR-339-5p
- hsa-miR-377-5p
- hsa-miR-4699-5p
- hsa-miR-4745-5p
- hsa-miR-759
- hsa-miR-6849-3p
- hsa-miR-4708-5p
- hsa-miR-432-5p
- hsa-miR-3689d
- hsa-miR-494-3p
- hsa-miR-4489
- hsa-miR-1225-3p
- hsa-miR-155-5p
- hsa-miR-6807-5p
